Organism: Homo sapiens
Source: GeneSigDB
Tissue: Stem Cell
Study organism: Human
Platform: Custom cDNA Array
Source paper: PMID 15466185, Table21

Genes (23):
- AKAP9 (A-kinase anchoring protein 9)
- ASNS (asparagine synthetase (glutamine-hydrolyzing))
- BCL7B (BAF chromatin remodeling complex subunit BCL7B)
- BLVRA (biliverdin reductase A)
- CAV2 (caveolin 2)
- COBL (cordon-bleu WH2 repeat protein)
- GNAI1 (G protein subunit alpha i1)
- HBP1 (HMG-box transcription factor 1)
- HUS1 (HUS1 checkpoint clamp component)
- INSIG1 (insulin induced gene 1)
- IRF5 (interferon regulatory factor 5)
- LFNG (LFNG O-fucosylpeptide 3-beta-N-acetylglucosaminyltransferase)
- NCF1 (neutrophil cytosolic factor 1)
- NIPSNAP2 (nipsnap homolog 2)
- NPTX2 (neuronal pentraxin 2)
- PCOLCE (procollagen C-endopeptidase enhancer)
- PTPN12 (protein tyrosine phosphatase non-receptor type 12)
- RARRES2 (retinoic acid receptor responder 2)
- SERPINE1 (serpin family E member 1)
- SMO (smoothened, frizzled class receptor)
- STEAP2 (STEAP2 metalloreductase)
- TRIP6 (thyroid hormone receptor interactor 6)
- ZNF277 (zinc finger protein 277)

Signature: StemCell_Upender04_35genes
Table 2 Genes significantly altered in expression in DLD1 + 7 and located on chromosome 7 NOTE. For all of the genes in this table  the P value associated with the approximate z-test of the chromosome transfer clone expression ratio compared to the parental clone expression ratio was <0.0001 with the exception of the following genes: NCF1  ?neutrophil cytosolic factor 1 (47 kDa  chronic granulomatous disease  autosomal 1)? (P = 0.0155); and MGC26647  hypothetical protein MGC26647 (P = 0.0016). This table shows the summary of genes up- or down regulated (>2.0 and <0.5  respectively) in the DLD1 + 7 cell line that reside on chromosome 7. The ratio value  chromosome map location  name  and description are given for each gene.
